phospholipid catabolic process
Gallus gallus, Gene Ontology annotations

The chemical reactions and pathways resulting in the breakdown of phospholipids, any lipid containing phosphoric acid as a mono- or diester.

Identifier: GO:0009395
Synonyms: phospholipid breakdown; phospholipid catabolism; phospholipid degradation
Parent terms: is a phospholipid metabolic process; is a lipid catabolic process; is a organophosphate catabolic process
Child terms with annotated genes: sphingomyelin catabolic process (6); farnesyl diphosphate catabolic process (1); glycerophospholipid catabolic process (19); geranylgeranyl diphosphate catabolic process (1)
Aspect: biological process
Evidence codes: IBA biological aspect of ancestor; IEA electronic annotation; ISS sequence or structural similarity

Genes annotated directly (3):
- ABHD12 (abhydrolase domain containing 12): involved in, IEA; ISS
- ANGPTL3 (angiopoietin like 3): involved in, IBA; IEA
- PLD1 (phospholipase D1): involved in, IBA

Genes annotated directly: involved in, IEA (14):
- PLCG1L (phospholipase C gamma 1 like)
- LOC428870 (cytosolic phospholipase A2 epsilon-like)
- PLA2G4B (phospholipase A2 group IVB)
- LOC771560 (cytosolic phospholipase A2 epsilon-like)
- LOC423229 (cytosolic phospholipase A2 epsilon-like)
- LOC771552 (cytosolic phospholipase A2 epsilon-like)
- PLCG2 (phospholipase C gamma 2)
- PLA2G4A (phospholipase A2 group IVA)
- PLA2G4EL6 (phospholipase A2 group IVE)
- PLA2G4F (phospholipase A2 group IVF)
- ENPP2 (ectonucleotide pyrophosphatase/phosphodiesterase 2)
- PLA2G4EL2 (phospholipase A2 group IVE-like 2)
- PLCG1 (phospholipase C gamma 1)
- LOC423226 (cytosolic phospholipase A2 epsilon-like)

Further genes annotated to more specific terms (13):
- A0A8V0YSP1
- ABHD12B (abhydrolase domain containing 12B)
- ASAH1 (N-acylsphingosine amidohydrolase (acid ceramidase) 1)
- PLA2G10 (phospholipase A2 group X)
- PLA2G7 (phospholipase A2 group VII)
- PNPLA7 (patatin like phospholipase domain containing 7)
- PRDX6 (peroxiredoxin 6)
- SMPD1 (sphingomyelin phosphodiesterase 1)
- SMPD2 (sphingomyelin phosphodiesterase 2)
- SMPD3 (sphingomyelin phosphodiesterase 3)
- SMPD4 (sphingomyelin phosphodiesterase 4)
- SMPDL3B (sphingomyelin phosphodiesterase acid like 3B)
- SYNJ1 (synaptojanin 1)
